CUL5
Homo sapiens, Harmonizome dataset Pathway Commons Protein-Protein Interactions

cullin 5.  (NCBI Entrez Gene Database, 8065)

Link: http://www.ncbi.nlm.nih.gov/gene/8065
Set type: interacting protein
Association: protein-protein associations from low-throughput or high-throughput protein-protein interaction data
Measurement: association by data aggregation

Genes (622):
ACD, ACTB, ACTBL2, ACTC1, AFDN, AGL, AGO2, AGO3, AHSA1, AIFM1, AKAP8L, ALYREF, AMBRA1, ANAPC11, ANXA1, ANXA11, ANXA2, ANXA6, ANXA7, AP2A1, AP2A2, AP2B1, AP3B2, APOBEC3G, ARHGAP17,
ARHGAP21, ARHGEF11, ARHGEF12, ARHGEF4, ARHGEF6, ARIH2, ARRB1, ARRB2, ASB1, ASB10, ASB11, ASB12, ASB13, ASB14, ASB15, ASB16, ASB18, ASB2, ASB3, ASB4, ASB5, ASB6, ASB7, ASB8, ASB9,
ATAD3B, ATP5F1A, BAG4, BAG6, BCLAF1, BOLA2, BSN, BTBD1, BTBD2, BTBD9, C1QBP, CALM1, CAMK2D, CAND1, CAPN1, CARM1, CBFB, CCT4, CDC37, CDK13, CDK3, CDK4, CDK7, CENPF, CFL1,
CHUK, CIRBP, CISH, CKS1B, CLPB, CLTA, CLTB, CLTC, COMMD1, COPS2, COPS3, COPS4, COPS5, COPS6, COPS7A, COPS7B, COPS8, COPS9, CPNE1, CRBN, CSN2, CSNK1A1L, CSNK2A1, CTNNA1, CTPS1,
CTSD, CUL1, CUL2, CUL3, CUL4A, CUL4B, DARS1, DAZAP1, DCAF1, DCAF11, DCAF4, DCAF7, DCTPP1, DCUN1D1, DCUN1D2, DCUN1D3, DCUN1D4, DCUN1D5, DDA1, DDB1, DDB2, DDX1, DDX3X, DDX5, DDX56,
DFFB, DGKE, DGKZ, DHX15, DHX30, DHX9, DIO2, DIS3, DNAJA1, DNAJA3, DNAJB2, DNAJC10, DNAJC7, DNMT3B, DPY19L4, DTL, EEF1A1, EEF1A2, EEF1B2, EEF1D, EEF2, EFTUD2, EIF2A, EIF2AK4, EIF4B,
ELAVL1, ELOA, ELOB, ELOC, EMG1, ENO1, EPB41L3, ERBB2, ERBIN, ERCC4, ERCC8, ERH, EWSR1, FAR1, FBXO11, FBXO17, FBXO22, FBXO44, FBXO7, FBXW10, FBXW9, FCHO1, FEM1B, FLNA, FUS,
GAPDH, GARS1, GART, GCN1, GDI1, GEMIN5, GET4, GLS, GPN1, GPN3, GPS1, GPS2, GRSF1, GSN, H1-1, H1-10, H1-2, H1-5, H2AC13, H2AC14, H2AC21, H2AC4, H2AX, H2BC21, H4C6,
HARS1, HDAC2, HDAC3, HNRNPA0, HNRNPA1, HNRNPA2B1, HNRNPA3, HNRNPAB, HNRNPC, HNRNPCL1, HNRNPD, HNRNPDL, HNRNPF, HNRNPH1, HNRNPH2, HNRNPH3, HNRNPK, HNRNPM, HNRNPR, HNRNPU, HNRNPUL1, HP1BP3, HPRT1, HSD17B10, HSP90AA1,
HSP90AB1, HSP90B1, HSPA1B, HSPA1L, HSPA4, HSPA5, HSPA6, HSPA8, HSPA9, HTATSF1, HTT, HUWE1, IGF2BP1, ILF2, ILF3, ILK, KARS1, KCTD3, KHSRP, KLHDC2, KLHDC3, KLHL13, KLHL15, KLHL18, KLHL20,
KLHL22, KLHL24, KLHL42, KLHL8, KLHL9, KPNB1, KRT1, KRT10, KRT13, KRT14, KRT2, KRT24, KRT3, KRT5, KRT6A, KRT6B, KRT75, KRT77, KRT9, LARP1, LDHA, LDHD, LEO1, LGALS3BP, LRP11,
LRR1, LRRC14, LRRC41, LUZP1, MAGED1, MAN1B1, MAP3K1, MAP3K14, MAP3K7, MAPK1, MAPK6, MAX, MCM4, MCM5, MCM7, MOB1A, MRPS2, MUM1, MYC, MYH9, MYL6, MYO1C, MYOCD, NAE1, NAMPT,
NAP1L1, NAP1L4, NCBP1, NCOR1, NEDD8, NEURL2, NFKB1, NKAP, NOLC1, NONO, NOP10, NOP56, NOS2, NPM1, NSUN2, NT5DC4, NUCLEOLIN, NUDT1, NUP62, OSMR, PABPC1, PABPC4, PABPN1, PAK5, PCBD1,
PCBP1, PCK1, PCMTD1, PCMTD2, PCNA, PDCD6, PDE12, PDE4D, PDIA6, PHGDH, PHKA2, PIAS1, PIAS2, PIK3C2A, PKM, PLOD1, PLS3, POLR1A, POLR1C, POLR2A, POLR2B, POLR2C, POLR2D, POLR2E, POLR2I,
PPIA, PPM1A, PPM1B, PPP1R12A, PPP2CA, PPP2R1A, PRDX1, PRDX3, PRKACA, PRKDC, PRMT5, PRP4K, PRPF3, PRPF39, PSMA1, PSMA2, PSMA3, PSMA4, PSMA5, PSMA6, PSMA7, PSMA8, PSMB1, PSMB10, PSMB2,
PSMB3, PSMB4, PSMB5, PSMB6, PSMB7, PSMB8, PSMB9, PSMC1, PSMC2, PSMC3, PSMC4, PSMC5, PSMC6, PSMD1, PSMD10, PSMD11, PSMD12, PSMD13, PSMD14, PSMD2, PSMD3, PSMD4, PSMD5, PSMD6, PSMD7,
PSMD8, PSMD9, PSME1, PSME2, PSME3, PSME4, PSMF1, PTBP1, PTPN5, QPCT, RAB11FIP5, RAB40B, RAB40C, RANGAP1, RBM10, RBM3, RBX1, RCBTB1, RECQL5, RHOBTB1, RHOBTB2, RIT1, RNF2, RNF7, RNMT,
RPA1, RPL10A, RPL11, RPL12, RPL13, RPL13A, RPL15, RPL18, RPL19, RPL21, RPL22, RPL23, RPL23A, RPL24, RPL26, RPL26L1, RPL27, RPL27A, RPL29, RPL3, RPL30, RPL31, RPL35, RPL35A, RPL36,
RPL38, RPL4, RPL5, RPL6, RPL7, RPL7A, RPL8, RPLP0, RPLP1, RPLP2, RPS10, RPS11, RPS13, RPS14, RPS15A, RPS16, RPS17, RPS19, RPS2, RPS20, RPS23, RPS24, RPS25, RPS26, RPS27A,
RPS28, RPS3, RPS3A, RPS4X, RPS5, RPS6, RPS7, RPS8, RPS9, RTCB, RTRAF, RWDD4, S100A7, S100A9, SAE1, SAG, SAMHD1, SCFD1, SCN1A, SCYL2, SDHA, SERPINB4, SF3B1, SF3B2, SF3B3,
SFPQ, SHKBP1, SHMT2, SKP1, SKP2, SLC25A5, SMAD2, SMARCA5, SMURF1, SNRNP200, SNRNP70, SNRPA, SNRPB, SNRPB2, SNRPC, SNRPD1, SNRPD2, SNRPD3, SNRPE, SNRPG, SOCS1, SOCS2, SOCS3, SOCS4, SOCS6,
SOCS7, SOX30, SPIN1, SPIN3, SPSB1, SPSB2, SPSB3, SPSB4, SPTAN1, SQSTM1, SRPK2, SRRM2, SRSF2, SRSF3, SRSF7, SSBP1, SSR4, SSRP1, STAT1, STK38, STK4, STUB1, SUMO3, SYNCRIP, TAB1,
TAF1, TAF15, TARS1, TBL1XR1, TCOF1, TEX35, TFG, TGFBR1, THRAP3, TIA1, TIAL1, TMOD3, TMPO, TNKS2, TOP2A, TOP2B, TOR1AIP2, TPD52L2, TRA2A, TRA2B, TRAP1, TRIM27, TRIM28, TSLIG3A, TUBA1C,
TUBA3C, TUBA4A, TUBB, TUBB1, TUBB2A, TUBB3, TUBB4A, TUBB4B, TUFM, TULP4, TUT4, U2AF2, UBA1, UBA3, UBA52, UBB, UBC, UBE2D1, UBE2F, UBE2M, UBL4A, UBQLN2, UBR2, UCHL3, UNC13D,
UPF1, UPF3B, VCP, VHL, VIM, VPS35, VPS36, WDR4, WDR77, WEE1, WSB1, WSB2, XPOT, XRCC6, YBX1, YBX3, YWHAB, YWHAG, YWHAH, ZNF846, ZRANB2, ZYG11B
